VAMP5 (Homo sapiens): relations recorded in curated interaction databases

VAMP5 interacts with ABCA2 (BioGRID) [PMID 33961781]; ABHD16A (IntAct/BioGRID) [PMID 32296183]; ACTL6A (IntAct/BioGRID) [PMID 30833792]; AQP6 (IntAct/BioGRID) [PMID 32296183]; ASGR2 (IntAct/BioGRID) [PMID 32296183]; ATP4A (BioGRID) [PMID 17255364]; ATP6AP2 (IntAct/BioGRID) [PMID 32296183]; BET1 (BioGRID) [PMID 33961781]; BET1L (IntAct/BioGRID) [PMID 30833792, 33961781]; BIK (IntAct/BioGRID) [PMID 32296183]; BNIP1 (BioGRID) [PMID 33961781]; BTF3 (IntAct/BioGRID) [PMID 30833792]; C19orf25 (BioGRID) [PMID 33961781]; CAVIN1 (IntAct/BioGRID) [PMID 30833792]; CD53 (IntAct/BioGRID) [PMID 32296183]; CD81 (IntAct) [PMID 32900848]; CEP44 (IntAct/BioGRID) [PMID 30833792]; CLDN5 (IntAct/BioGRID) [PMID 32296183]; CLDN7 (IntAct/BioGRID) [PMID 32296183]; COMT (IntAct/BioGRID) [PMID 32296183]; COPA (IntAct/BioGRID) [PMID 30833792]; CPLX4 (IntAct/BioGRID) [PMID 32296183]; CSE1L (IntAct/BioGRID) [PMID 30833792]; CYB5R3 (IntAct/BioGRID) [PMID 32296183]; DENND1A (IntAct/BioGRID) [PMID 30833792].
VAMP5 interacts with DHX29 (IntAct/BioGRID) [PMID 30833792]; ELOVL4 (IntAct/BioGRID) [PMID 32296183]; ERGIC2 (BioGRID) [PMID 33961781]; ERGIC3 (IntAct/BioGRID) [PMID 32296183, 33961781]; ERLIN2 (IntAct/BioGRID) [PMID 30833792]; ERVFRD-1 (IntAct) [PMID 32296183]; ESYT2 (IntAct/BioGRID) [PMID 30833792]; FAM209A (IntAct/BioGRID) [PMID 32296183]; FAM234A (BioGRID) [PMID 33961781]; FLVCR1 (BioGRID) [PMID 33961781]; FNDC9 (IntAct/BioGRID) [PMID 32296183]; GALK1 (IntAct/BioGRID) [PMID 30833792]; GJA8 (IntAct/BioGRID) [PMID 32296183]; GLIPR2 (IntAct/BioGRID) [PMID 30833792]; GNAS (IntAct/BioGRID) [PMID 30833792]; GORAB (IntAct/BioGRID) [PMID 32296183]; GOSR1 (IntAct/BioGRID) [PMID 30833792, 33961781]; GOSR2 (IntAct/BioGRID) [PMID 30833792, 33961781]; GPR152 (IntAct/BioGRID) [PMID 32296183]; GPX8 (IntAct/BioGRID) [PMID 30833792, 32296183]; GRAMD2B (IntAct/BioGRID) [PMID 32296183]; GSTP1 (IntAct/BioGRID) [PMID 30833792]; H4C1 (BioGRID) [PMID 30804502]; H4C11 (BioGRID) [PMID 30804502]; H4C12 (BioGRID) [PMID 30804502].
VAMP5 interacts with H4C13 (BioGRID) [PMID 30804502]; H4C14 (BioGRID) [PMID 30804502]; H4C15 (BioGRID) [PMID 30804502]; H4C16 (BioGRID) [PMID 30804502]; H4C2 (BioGRID) [PMID 30804502]; H4C3 (BioGRID) [PMID 30804502]; H4C4 (BioGRID) [PMID 30804502]; H4C5 (BioGRID) [PMID 30804502]; H4C6 (BioGRID) [PMID 30804502]; H4C8 (BioGRID) [PMID 30804502]; H4C9 (BioGRID) [PMID 30804502]; HIBADH (IntAct/BioGRID) [PMID 32296183]; HMOX2 (BioGRID) [PMID 33961781]; HNF4A (BIND) [PMID 14988562]; HSP90AB3P (BioGRID) [PMID 33961781]; IL10RA (IntAct) [PMID 32296183]; IL3RA (IntAct/BioGRID) [PMID 32296183]; IL6ST (BioGRID) [PMID 33961781]; IL7R (IntAct) [PMID 32296183]; IMP3 (IntAct/BioGRID) [PMID 30833792]; ING5 (IntAct/BioGRID) [PMID 30833792]; ITFG1 (BioGRID) [PMID 33961781]; JAGN1 (IntAct/BioGRID) [PMID 32296183]; KIR2DL3 (IntAct/BioGRID) [PMID 32296183]; KIR2DS2 (BioGRID) [PMID 32296183].
VAMP5 interacts with KIR3DL3 (IntAct/BioGRID) [PMID 32296183]; KLRC1 (IntAct/BioGRID) [PMID 32296183]; KTN1 (IntAct/BioGRID) [PMID 30833792]; LGALS3BP (IntAct/BioGRID) [PMID 30833792]; LMNA (BioGRID) [PMID 24623722]; LRCH3 (IntAct/BioGRID) [PMID 30833792]; LRFN1 (BioGRID) [PMID 33961781]; LRFN3 (BioGRID) [PMID 33961781]; LRPPRC (IntAct/BioGRID) [PMID 30833792]; LRRC25 (IntAct/BioGRID) [PMID 32296183]; MDC1 (BioGRID) [PMID 22990118]; MICA (BioGRID) [PMID 33961781]; MICB (BioGRID) [PMID 33961781]; MUC1 (IntAct/BioGRID) [PMID 32296183]; MUC13 (IntAct/BioGRID) [PMID 30833792]; MYO1F (BioGRID) [PMID 33961781]; NAP1L4 (IntAct/BioGRID) [PMID 30833792]; NAPA (IntAct/BioGRID) [PMID 30833792, 33961781]; NAPB (BioGRID) [PMID 33961781]; NAPG (IntAct/BioGRID) [PMID 30833792, 33961781]; NBAS (IntAct/BioGRID) [PMID 30833792, 33961781]; NCAPH2 (IntAct/BioGRID) [PMID 32296183]; NHERF1 (IntAct/BioGRID) [PMID 30833792]; NME2P1 (BioGRID) [PMID 33961781]; NSF (IntAct/BioGRID) [PMID 30833792].
VAMP5 interacts with ORC4 (BioGRID) [PMID 33961781]; OSBPL8 (IntAct/BioGRID) [PMID 30833792]; PA2G4 (IntAct/BioGRID) [PMID 30833792]; PANX1 (IntAct/BioGRID) [PMID 32296183]; PDS5A (BioGRID) [PMID 33961781]; PDS5B (BioGRID) [PMID 33961781]; PLAC8 (BioGRID) [PMID 27107012]; PTGES3 (IntAct/BioGRID) [PMID 30833792]; PTRH2 (BioGRID) [PMID 33961781]; PVR (IntAct/BioGRID) [PMID 32296183]; REEP4 (IntAct) [PMID 32296183]; RETREG3 (IntAct/BioGRID) [PMID 32296183]; RFC1 (IntAct/BioGRID) [PMID 30833792]; RFC2 (IntAct/BioGRID) [PMID 30833792]; RINT1 (IntAct/BioGRID) [PMID 30833792, 33961781]; RPL30 (IntAct/BioGRID) [PMID 30833792]; SAR1A (IntAct/BioGRID) [PMID 32296183]; SCAMP3 (BioGRID) [PMID 33961781]; SCARB1 (BioGRID) [PMID 33961781]; SCFD1 (IntAct/BioGRID) [PMID 30833792, 33961781]; SCFD2 (BioGRID) [PMID 33961781]; SEC11C (IntAct) [PMID 32296183]; SEC22B (IntAct/BioGRID) [PMID 30833792]; SEC63 (BioGRID) [PMID 33961781]; SERBP1 (IntAct/BioGRID) [PMID 30833792].
VAMP5 interacts with SLC14A2 (IntAct/BioGRID) [PMID 32296183]; SLC18A1 (IntAct/BioGRID) [PMID 32296183]; SLC38A1 (BioGRID) [PMID 33961781]; SLC38A5 (BioGRID) [PMID 33961781]; SLC39A11 (BioGRID) [PMID 33961781]; SLC39A2 (IntAct) [PMID 32296183]; SLIRP (IntAct/BioGRID) [PMID 30833792]; SNAP23 (IntAct/BioGRID) [PMID 25416956, 30833792, 33961781]; SNAP25 (IntAct/BioGRID) [PMID 30833792]; SNAP29 (IntAct/BioGRID) [PMID 25416956, 30833792, 32296183, 33961781]; SNAP47 (IntAct/BioGRID) [PMID 30833792, 33961781]; SNRNP40 (IntAct/BioGRID) [PMID 30833792]; SORT1 (IntAct) [PMID 32296183]; SPINT1 (IntAct/BioGRID) [PMID 32296183]; STX10 (IntAct/BioGRID) [PMID 30833792, 33961781]; STX12 (IntAct/BioGRID) [PMID 30833792, 33961781]; STX16 (IntAct/BioGRID) [PMID 25416956, 30833792, 32296183, 33961781]; STX17 (IntAct/BioGRID) [PMID 30833792, 33961781]; STX18 (BioGRID) [PMID 33961781]; STX1A (IntAct/BioGRID) [PMID 24722188, 32296183]; STX1B (IntAct/BioGRID) [PMID 32296183]; STX2 (IntAct/BioGRID) [PMID 32296183]; STX3 (IntAct/BioGRID) [PMID 30833792, 33961781]; STX4 (IntAct/BioGRID) [PMID 25416956, 30833792, 32296183, 33961781]; STX5 (IntAct/BioGRID) [PMID 30833792, 32296183, 33961781].
VAMP5 interacts with STX6 (IntAct/BioGRID) [PMID 30833792, 33961781]; STX7 (IntAct/BioGRID) [PMID 30833792, 33961781]; STX8 (IntAct/BioGRID) [PMID 30833792, 32296183, 33961781]; SYNPO (IntAct/BioGRID) [PMID 30833792]; TAS2R5 (IntAct/BioGRID) [PMID 32296183]; TFRC (IntAct/BioGRID) [PMID 30833792]; TM4SF18 (IntAct/BioGRID) [PMID 32296183]; TMCO5A (IntAct/BioGRID) [PMID 32296183]; TMED10 (IntAct/BioGRID) [PMID 30833792]; TMEM106C (IntAct/BioGRID) [PMID 32296183]; TMEM139 (IntAct/BioGRID) [PMID 32296183]; TMEM14B (IntAct/BioGRID) [PMID 32296183]; TMEM192 (BioGRID) [PMID 33961781]; TMEM31 (BioGRID) [PMID 32296183]; TMEM45B (IntAct/BioGRID) [PMID 32296183]; TMEM52B (IntAct/BioGRID) [PMID 32296183]; TMEM86B (IntAct/BioGRID) [PMID 32296183]; TMPRSS2 (IntAct/BioGRID) [PMID 32296183]; TMX2 (IntAct/BioGRID) [PMID 32296183]; TMX3 (IntAct/BioGRID) [PMID 30833792]; TNFRSF10B (BioGRID) [PMID 33961781]; TNFSF9 (BioGRID) [PMID 33961781]; TNPO1 (BioGRID) [PMID 33961781]; TNPO2 (BioGRID) [PMID 33961781]; TOM1 (IntAct/BioGRID) [PMID 30833792].
VAMP5 interacts with TRHDE (BioGRID) [PMID 33961781]; ULBP3 (BioGRID) [PMID 33961781]; USE1 (IntAct/BioGRID) [PMID 30833792, 33961781]; VAMP3 (BioGRID) [PMID 33961781]; VAMP7 (BioGRID) [PMID 33961781]; VAMP8 (BioGRID) [PMID 33961781]; VAPA (IntAct/BioGRID) [PMID 30833792]; VPS45 (IntAct/BioGRID) [PMID 30833792, 33961781]; VSIG4 (IntAct/BioGRID) [PMID 32296183]; VTI1A (IntAct/BioGRID) [PMID 30833792, 33961781]; VTI1B (IntAct/BioGRID) [PMID 30833792, 33961781]; XPO1 (IntAct/BioGRID) [PMID 30833792]; YKT6 (BioGRID) [PMID 33961781]; ZDHHC15 (IntAct) [PMID 32296183]; ZW10 (IntAct/BioGRID) [PMID 30833792, 33961781].